Disease: Hypoplasia of teeth
Species: Homo sapiens
Database: DisGeNET, all sources
UMLS: C0235357
Class: Congenital Abnormality

Score 0.1 to 0.3 (14):
ERCC8, ERCC6, GJA1, LMNA, NEK1, ENPP1, RECQL4, ZMPSTE24, SEC23A, EDAR, WNT10A, IFT43, C12orf57, EDARADD
